# protein localization to nucleolus

Organism: Homo sapiens
Source: Harmonizome dataset GO Biological Process Annotations 2023
Set type: biological process
Association: gene-biological process associations from curated gene annotations
Measurement: association by literature curation

A process in which a protein is transported to, or maintained in, a location within a nucleolus. (Gene Ontology, GO_1902570)

Genes (8):
- RAN (RAN, member RAS oncogene family)
- RRS1 (regulator of ribosome synthesis 1)
- UTP25 (UTP25 small subunit processome component)
- RRP7A (ribosomal RNA processing 7 homolog A)
- PINX1 (PIN2 (TERF1) interacting telomerase inhibitor 1)
- RPF2 (ribosome production factor 2 homolog)
- WRN (WRN RecQ like helicase)
- NOL8 (nucleolar protein 8)

Link: http://amigo.geneontology.org/amigo/term/GO_1902570
